Organism: Mus musculus
Source: Gene Ontology annotations
Aspect: biological process
Evidence codes: IEA electronic annotation; ISO sequence orthology

Genes annotated directly (3):
- Ap1g1 (adaptor protein complex AP-1, gamma 1 subunit): involved in, IEA; ISO
- Cd160 (CD160 antigen): involved in, ISO
- Lamp1 (lysosomal-associated membrane protein 1): involved in, IEA; ISO

GO term: positive regulation of natural killer cell degranulation
Any process that activates or increases the frequency, rate or extent of natural killer cell degranulation.
Identifier: GO:0043323
Synonyms: positive regulation of natural killer cell granule exocytosis; positive regulation of NK cell degranulation; positive regulation of NK cell granule exocytosis; up regulation of natural killer cell degranulation; up-regulation of natural killer cell degranulation; upregulation of natural killer cell degranulation
Parent terms: is a positive regulation of leukocyte degranulation; is a regulation of natural killer cell degranulation; is a positive regulation of natural killer cell mediated cytotoxicity
Regulates: positively regulates natural killer cell degranulation
